MSH6 (mutS homolog 6)
Homo sapiens, ChIP-Atlas target genes

Method: ChIP-seq peaks within 1 kb of the transcription start site, averaged over public experiments; at most 1,000 genes are listed

Genes ranked by mean peak score (15):
- USP17L18 (ubiquitin specific peptidase 17 like family member 18)
- USP17L11 (ubiquitin specific peptidase 17 like family member 11)
- SPATC1L (spermatogenesis and centriole associated 1 like)
- USP17L20 (ubiquitin specific peptidase 17 like family member 20)
- NOTCH2NLA (notch 2 N-terminal like A)
- BASP1 (brain abundant membrane attached signal protein 1)
- GAGE8 (G antigen 8)
- GAGE2E (G antigen 2E)
- GAGE2D (G antigen 2D)
- GAGE13 (G antigen 13)
- FANK1 (fibronectin type III and ankyrin repeat domains 1)
- SDCBP (syndecan binding protein)
- ARHGAP39 (Rho GTPase activating protein 39)
- POTEH (POTE ankyrin domain family member H)
- SPECC1 (sperm antigen with calponin homology and coiled-coil domains 1)
